GO term: negative regulation of gluconeogenesis
Species: Canis lupus familiaris
Database: Gene Ontology annotations
Description: Any process that stops, prevents, or reduces the frequency, rate or extent of gluconeogenesis.
Identifier: GO:0045721
Synonyms: down regulation of gluconeogenesis; down-regulation of gluconeogenesis; downregulation of gluconeogenesis
Parent terms: is a regulation of gluconeogenesis; is a negative regulation of biosynthetic process; is a negative regulation of carbohydrate metabolic process; is a negative regulation of small molecule metabolic process
Regulates: negatively regulates gluconeogenesis
Aspect: biological process
Evidence codes: IBA biological aspect of ancestor; IEA electronic annotation

Genes annotated directly (1):
- ERFE (erythroferrone): involved in, IBA; IEA

Genes annotated directly: involved in, IEA (10):
C1QTNF12, C1QTNF3, CRY1, EP300, GID4, KAT2A, MTCL2, PGP, SIK1, SIRT6
